Gene list: BL6260 (MBD4)
Species: Homo sapiens
Database: Harmonizome dataset NURSA Protein Complexes
Set type: protein complex
Association: protein-protein complex associations by identification of protein in complex recovered using IP-MS
Measurement: protein complex by immuno-precipitation followed by mass spectrometry

Genes (154):
HSP90AA1, EPRS1, NUCLEOLIN, HSP90AB1, TTC28, RELA, OGDH, FKBP15, DLST, PARP1, SMU1, PFKP, AFG2B, MBD4, AFG2A, TUBB, LILRB2, EFCAB5, HLTF, SYVN1, CGNL1, PPP1R12B, HCFC1, CUTA, TUBA4A,
PATL1, GCN1, ELOC, DDB1, PRDX1, U2AF1, ACTG1, TUBB6, HSPA2, FHL3, PPP1R12A, TARDBP, PPP1R12C, TUBA1C, FLYWCH2, CALM1, RIPOR1, KLC3, PSMC1, IGFBP3, RAD50, PRPF8, FTHL17, POLL, EEF1A1,
PHKA1, ANLN, ELOB, LMNA, PHKB, PCMTD1, CCAR2, HNRNPK, RBBP5, RPS14, RELN, CAD, PEX5, EEF1G, TUBB4B, SNRPE, RACGAP1, DNAJA1, TRIM21, DSP, HSPA8, PHKA2, TYW3, H2BC8, PCBP1,
AIRIM, ANKRD36B, PUF60, MYL6, HNRNPM, EEF1A2, MSH6, TRIP13, DARS1, CRBN, HSPA5, PFKL, SMARCC2, P4HTM, UBA52, TXN, XRCC6, HDAC1, HNRNPU, PPP1CB, TRAPPC5, RFC2, PCBP2, C4B, MAD1L1,
WRNIP1, HUWE1, ACTG2, BABAM1, SEC23IP, GATAD2A, TRIM28, HSPA1L, EIF4A2, SEPTIN9, SF3B3, GEMIN5, ATM, GAPDH, HSPA1B, SNRPB, TRA2A, RFC4, MSH2, TUBA1B, IK, NPM1, DCD, SAMHD1, PHKG2,
CUX1, TUBB2A, VIM, RPL11, SNRNP200, TP53BP1, RPL10A, RUVBL2, NUMA1, DBT, RUVBL1, DDX39A, BLOC1S4, CINP, TUBB7P, OTUD4, LPIN1, RUFY3, WBP11, RABGAP1, TUBA3E, PABPC4, HSPA6, HSPB1, GATAD2B,
MYCBP, ANP32A, KIF20A, RPLP0
